Gene list: colonic epithelial cell
Species: Homo sapiens
Database: Harmonizome dataset TISSUES Text-mining Tissue Protein Expression Evidence Scores
Set type: tissue
Association: protein-tissue associations from automated text-mining of biomedical literature
Measurement: association by text-mining

Genes (337):
APC, CXCL8, MS4A12, UBXN2A, MUC2, BCL10, TLR4, NOX1, TFIP11, CALCOCO2, TNF, ARSB, CHI3L1, NDST4, NOD2, MYD88, CFTR, PPARG, DEFB104B, NFKBIA, TP53, STRADB, CA7, NLRP6, SLC39A11,
EGFR, SLC16A1, TLR5, SRC, IL1B, MAPK12, AKT1, CASR, LGR5, TAF12, AQP8, SLC5A8, CHST4, CCL20, RAG1, STAT3, AREG, DEFB104A, FABP1, IKBKB, MAPK13, WNT9A, CLDN7, MS4A8, DCLK1,
IL17C, CASP3, CARD17P, NUBP2, TLR2, DEFB4A, NTS, RELB, CLDN1, HNF4A, CATSPER3, PTGS2, SLC26A3, CDH1, SIGLEC7, TNFRSF1A, MIR26B, TJP1, HSD11B2, TNFRSF1B, PLEKHA7, DEFB103A, TOLLIP, CDX1, CD4,
TFF3, PIGR, PTP4A1, RELA, GAST, HRAS, NRAS, MLH1, NLRC4, GRPR, DEFB103B, BAX, JUN, MIR215, ICAM1, MRPL12, FASLG, GPR162, IL13, TRPV6, ATP2A3, FLAD1, CAMP, DAZAP1, CDKN1A,
TLR6, NR3C2, NRG4, NMBR, CCND1, TACR1, CHFR, CXCL5, PRSS8, IL10, TGFB1, KRAS, ATG16L1, FCGBP, CCL5, CEACAM6, EPHB2, NOD1, PHLPP2, ODC1, HSD17B2, CYLD, ARVCF, IL6, NTSR1,
LCTL, CD44, BAG1, YES1, VIP, MAGI2, STX16, IGFBP3, PCNA, IL22RA2, PRKCH, SIRT6, PARP1, LGALS3, LY96, LEP, OCLN, IL11RA, CCL2, CXCL10, CCL14, REG1B, IL17F, ACAT2, CXCL1,
PHIP, MUC1, PRKD2, SLC9A3, PKP3, NQO1, PRG1, IER3, LTBP4, KLB, NMB, CYP27B1, GRP, AQP3, KIF3B, SCNN1D, KRT18, IL11, GUCY2C, TST, NPR1, CD55, ALPG, ALPL, IL2,
SELENOF, ALPP, CHRDL1, CTNNB1, ITGA3, VNN1, DOK1, TLR1, IL1A, TICAM1, SON, FGF19, ABCB1, MIR145, CASP7, HSF1, NFKBIB, IL4, EIF2S1, MSH2, GSTA1, F2RL1, IGF1, ATOH1, H2AX,
DNMT3B, RAB25, ACTR2, KCNN4, DECR1, ITGA9, FSCN1, CBFA2T3, TAC1, NNT, SDC1, BAMBI, CCR6, SAG, FOS, EDN3, PIK3CA, SOCS1, PRKDC, KCNG1, IL17A, IL22, PTGER4, PHB1, MIR137,
ENPP3, BBS2, SHANK2, PYY, LOX, LIN28B, PI3, SIGIRR, APLNR, PLIN2, GSTA3, PLA2G7, GSTA2, GSTA4, HPGD, DSG2, MIR192, RB1, OLFM4, CASP5, TLR8, CTNND1, NXN, MSI1, CAST,
VWA5A, IFNG, STIM1, RABGAP1, CALM3, CALM2, CALM1, CD79A, MUC5B, ADAM19, STS, ARSA, GNAQ, GUCA2A, PRKCB, FUBP1, ARSH, IL10RB, GNGT1, RETREG1, KRTAP11-1, MACC1, STX2, NISCH, CD209,
STX1A, SLC5A2, TLR3, MIR27B, TNFAIP2, KHK, SLC28A2, CCL23, PTK6, ADAM17, PSMD4, PRDX4, GPR135, IL22RA1, CLDN4, PIK3C3, TNNT1, JUND, SIRT5, CCN4, PTPRJ, HSD17B3, MMP7, ATR, TSC22D3,
CKAP2, HSD17B1P1, ST8SIA2, SLC29A2, TEK, CXCL3, CDC20, ADAM9, ST6GAL1, IFITM2, BCAR1, DSE, A4GALT, GCNT2, SMAD4, HGF, JUNB, SCP2, CD58, SPI1, SCNN1G, CFB, AK6, CBS, CXCR4,
SOCS3, ANXA4, BDKRB1, PRODH, SLC12A1, ADCY6, IL21, SLC29A1, MYL12A, DBI, MAP1LC3B, CCL13
